Organism: Mus musculus
Source: miEAA, miRTarBase mature

microRNAs (4):
mmu-miR-466f-3p, mmu-miR-466i-3p, mmu-miR-362-3p, mmu-miR-329-3p

microRNA set: Apol8
